Gene set: integral component of peroxisomal membrane (GO:0005779)
Species: Saccharomyces cerevisiae
Database: YeastEnrichr library GO Cellular Component 2018
Set type: genes annotated to a Gene Ontology cellular component

Genes (13):
- ANT1 (Ant1p)
- FIS1 (Fis1p)
- INP2 (Inp2p)
- PEX10 (ubiquitin-protein ligase peroxin 10)
- PEX12 (ubiquitin-protein ligase peroxin 12)
- PEX15 (Pex15p)
- PEX22 (ubiquitin-protein transferase activating protein PEX22)
- PEX30 (peroxisome biogenesis protein)
- PEX31 (peroxisome biogenesis protein)
- PEX32 (Pex32p)
- PEX34 (Pex34p)
- PXA1 (ATP-binding cassette long-chain fatty acid transporter PXA1)
- PXA2 (ATP-binding cassette long-chain fatty acid transporter PXA2)
